Organism: Drosophila melanogaster
Source: TransmiR v3, ChIP-seq

Level 1: binding at a predicted promoter (92):
dme-bantam, dme-mir-10, dme-mir-1005, dme-mir-1006, dme-mir-1007, dme-mir-1012, dme-mir-1013, dme-mir-1015, dme-mir-10404, dme-mir-11, dme-mir-11182, dme-mir-12, dme-mir-13b-2, dme-mir-193, dme-mir-2279, dme-mir-2282, dme-mir-2283, dme-mir-2492, dme-mir-2493, dme-mir-2498, dme-mir-2535b, dme-mir-263b, dme-mir-281-1, dme-mir-281-2, dme-mir-283,
dme-mir-2a-1, dme-mir-2a-2, dme-mir-2b-2, dme-mir-303, dme-mir-304, dme-mir-308, dme-mir-310, dme-mir-311, dme-mir-312, dme-mir-313, dme-mir-315, dme-mir-33, dme-mir-3641, dme-mir-3642, dme-mir-3644, dme-mir-3645, dme-mir-375, dme-mir-4913, dme-mir-4940, dme-mir-4942, dme-mir-4944, dme-mir-4948, dme-mir-4949, dme-mir-4951, dme-mir-4952,
dme-mir-4953, dme-mir-4954, dme-mir-4956, dme-mir-4957, dme-mir-4958, dme-mir-4960, dme-mir-4961, dme-mir-4962, dme-mir-4963, dme-mir-4964, dme-mir-4965, dme-mir-4968, dme-mir-4969, dme-mir-4971, dme-mir-4972, dme-mir-4974, dme-mir-4981, dme-mir-4983, dme-mir-4984, dme-mir-7, dme-mir-9370, dme-mir-9371, dme-mir-9372, dme-mir-9374, dme-mir-9377,
dme-mir-9378, dme-mir-9379, dme-mir-9380, dme-mir-9383, dme-mir-9384, dme-mir-9388, dme-mir-954, dme-mir-965, dme-mir-966, dme-mir-967, dme-mir-970, dme-mir-982, dme-mir-991, dme-mir-992, dme-mir-995, dme-mir-998, dme-mir-999

Transcription factor: msl-2 (male-specific lethal 2)
